microRNA set: CGCUGAC
Species: Homo sapiens
Database: miEAA, miRBase Seed family mature

microRNAs (1):
hsa-miR-6825-3p
